GO term: phospholipid homeostasis
Species: Danio rerio
Database: Gene Ontology annotations
Description: Any process involved in the maintenance of an internal steady state of phospholipid within an organism or cell.
Identifier: GO:0055091
Parent terms: is a lipid homeostasis
Aspect: biological process
Evidence codes: IBA biological aspect of ancestor; IEA electronic annotation

Genes annotated directly (5):
- angptl3 (angiopoietin like 3): involved in, IBA; IEA
- osbpl10a (oxysterol binding protein-like 10a): involved in, IEA
- osbpl10b (oxysterol binding protein-like 10b): involved in, IEA
- osbpl11 (oxysterol binding protein-like 11): involved in, IEA
- tlcd2 (TLC domain containing 2): involved in, IBA
